Disease: Dyskeratosis congenita
Species: Homo sapiens
Database: Orphanet rare diseases and associated genes
Description: A rare ectodermal dysplasia syndrome that often presents with the classic triad of nail dysplasia, skin pigmentary changes, and oral leukoplakia associated with a high risk of bone marrow failure (BMF) and cancer.
Identifier: ORPHA:1775
Parent terms: is a Rare miscellaneous disease with inflammatory bowel disease; is a Hereditary poikiloderma; is a Genetic hyperpigmentation of the skin; is a Inherited cancer-predisposing syndrome; is a Rare constitutional aplastic anemia; is a Syndrome with combined immunodeficiency; is a Inherited bone marrow failure disorder with immune defect; is a Rare syndromic intellectual disability without multiple congenital anomalies/dysmorphic syndrome; is a Ectodermal dysplasia syndrome; is a Hyperpigmentation of the skin; is a Syndromic lacrimal system disorder

Associated genes (14):
- TERC (telomerase RNA component): disease-causing germline mutation(s), PMID:20301779
- NOP10 (NOP10 ribonucleoprotein): disease-causing germline mutation(s), PMID:20301779
- TYMS (thymidylate synthetase): disease-causing germline mutation(s), PMID:35931051
- ACD (ACD shelterin complex subunit and telomerase recruitment factor): disease-causing germline mutation(s), PMID:25205116
- RTEL1 (regulator of telomere elongation helicase 1): disease-causing germline mutation(s), PMID:23453664
- CTC1 (CST telomere replication complex component 1): disease-causing germline mutation(s), PMID:20301779 PMID:22532422 PMID:22556055
- NPM1 (nucleophosmin 1): disease-causing germline mutation(s) (loss of function), PMID:31570891
- USB1 (U6 snRNA biogenesis phosphodiesterase 1): disease-causing germline mutation(s), PMID:20817924 PMID:22160078
- WRAP53 (WD repeat containing antisense to TP53): disease-causing germline mutation(s), PMID:20301779
- TERT (telomerase reverse transcriptase): disease-causing germline mutation(s), PMID:20301779
- NHP2 (NHP2 ribonucleoprotein): disease-causing germline mutation(s), PMID:20301779
- DKC1 (dyskerin pseudouridine synthase 1): disease-causing germline mutation(s), PMID:20301779
- TINF2 (TERF1 interacting nuclear factor 2): disease-causing germline mutation(s), PMID:20301779
- PARN (poly(A)-specific ribonuclease): disease-causing germline mutation(s), PMID:25893599
